Organism: Bos taurus
Source: Gene Ontology annotations
Aspect: molecular function
Evidence codes: IEA electronic annotation

Genes annotated directly: enables, IEA (5):
- NCOA2 (nuclear receptor coactivator 2)
- VAX1 (ventral anterior homeobox 1)
- VAX2 (ventral anterior homeobox 2)
- ZC3H8 (zinc finger CCCH-type containing 8)
- RXRA (retinoid X receptor alpha)

GO term: RNA polymerase II intronic transcription regulatory region sequence-specific DNA binding
Binding to an RNA polymerase II intronic DNA sequence that regulates the transcription of the transcript it is contained within.
Identifier: GO:0001162
Parent terms: is a RNA polymerase II transcription regulatory region sequence-specific DNA binding; is a intronic transcription regulatory region sequence-specific DNA binding
